SULPIRIDE
Homo sapiens, DGIdb

Targets (12):
- DRD4 (dopamine receptor D4): inhibitor; GuideToPharmacology
- HTR4 (5-hydroxytryptamine receptor 4): agonist; ChEMBL
- CYP2C19 (cytochrome P450 family 2 subfamily C member 19): DTC
- DRD3 (dopamine receptor D3): inhibitor; DTC, GuideToPharmacology
- CYP2C9 (cytochrome P450 family 2 subfamily C member 9): DTC
- DRD2 (dopamine receptor D2): inhibitor; ChEMBL, DTC, GuideToPharmacology, TEND, TTD, TdgClinicalTrial
- CA1 (carbonic anhydrase 1): inhibitor; GuideToPharmacology
- KCNH2 (potassium voltage-gated channel subfamily H member 2): DTC
- CA7 (carbonic anhydrase 7): inhibitor; GuideToPharmacology
- CYP1A2 (cytochrome P450 family 1 subfamily A member 2): DTC
- CYP2D6 (cytochrome P450 family 2 subfamily D member 6 (gene/pseudogene)): DTC
- CYP3A4 (cytochrome P450 family 3 subfamily A member 4): DTC
